histone H4R3 methyltransferase activity
Arabidopsis thaliana, Gene Ontology annotations

Catalysis of the reaction: S-adenosyl-L-methionine + (histone H4)-arginine (position 3) = S-adenosyl-L-homocysteine + (histone H4)-N-methyl-arginine (position 3). This reaction is the addition of a methyl group to the arginine residue at position 3 of histone H4, producing histone H4R3me.

Identifier: GO:0044020
Synonyms: histone H4KR3 methylation; histone H4R3 arginine methylase activity; histone methylase activity (H4-R3 specific); histone methyltransferase activity (H4-R3 specific); histone-arginine N-methyltransferase activity (H4-R3 specific)
Parent terms: is a protein-arginine N-methyltransferase activity; is a histone H4 methyltransferase activity
Aspect: molecular function
Evidence codes: IDA direct assay

Genes annotated directly (1):
- PRMT10 (protein arginine methyltransferase 10): enables, IDA PMID:18007657
